GO term: embryonic pattern specification
Species: Homo sapiens
Database: Gene Ontology annotations
Description: The process that results in the patterns of cell differentiation that will arise in an embryo.
Identifier: GO:0009880
Parent terms: is a pattern specification process; part of embryo development
Child terms with annotated genes: embryonic axis specification (31); somite specification (2); blastoderm segmentation (21)
Aspect: biological process
Evidence codes: IBA biological aspect of ancestor; IEA electronic annotation; IMP mutant phenotype; ISS sequence or structural similarity; TAS traceable author statement

Genes annotated directly (6):
- DOP1B (DOP1 leucine zipper like protein B): involved in, IMP PMID:10950924
- SMAD2 (SMAD family member 2): involved in, IEA
- SHH (sonic hedgehog signaling molecule): involved in, TAS PMID:11001584
- ERBB4 (erb-b2 receptor tyrosine kinase 4): involved in, ISS; IEA
- RIPPLY1 (ripply transcriptional repressor 1): involved in, ISS; IBA
- ZIC3 (Zic family zinc finger 3): involved in, IEA

Genes annotated directly: involved in, IBA (11):
CDX1, CDX2, CDX4, MEIS1, MEIS2, MEIS3, MEIS3P1, MEIS3P2, OOEP, RIPPLY2, RIPPLY3

Genes annotated directly: involved in, ISS (4):
- FGFR2 (fibroblast growth factor receptor 2)
- LHX1 (LIM homeobox 1)
- SMAD1 (SMAD family member 1)
- SMAD5 (SMAD family member 5)

Further genes annotated to more specific terms (31):
BASP1 CHRD COBL CRIPTO CXXC4 DCANP1 FZD5 HOXD8 MESP1 MESP2 NEUROG1 NRP1 NRP2 PLD6 PTCH1 SEMA3F SMAD6 STIL TASOR TBX3 TBXT TDRD1 TDRD5 TDRD6 TDRD7
TDRKH TIFAB WNT1 WNT5A WNT7A WT1
